Organism: Homo sapiens
Source: Gene Ontology annotations
Aspect: molecular function
Evidence codes: IBA biological aspect of ancestor; IDA direct assay; IEA electronic annotation; NAS non-traceable author statement

Genes annotated directly (4):
- CNTFR: enables, IBA
- IL6ST (interleukin 6 cytokine family signal transducer): contributes to, IEA
- IL11RA: enables, IDA (part of interleukin-11-mediated signaling pathway; occurs in plasma membrane; directly positively regulates coreceptor activity) PMID:8637716; IBA
- IL6R: enables, IBA

Complexes and other annotated entities (1):
- Interleukin 11-mIL11RA-IL-6ST receptor-ligand complex: enables, NAS PMID:37985757

GO term: interleukin-11 receptor activity
Combining with interleukin-11 and transmitting the signal from one side of the membrane to the other to initiate a change in cell activity.
Identifier: GO:0004921
Synonyms: IL-11 receptor activity; IL-11R
Parent terms: is a cytokine receptor activity
